Organism: Xenopus laevis
Source: Gene Ontology annotations
Aspect: molecular function
Evidence codes: IEA electronic annotation

Genes annotated directly (1):
- nanp.L (N-acetylneuraminic acid phosphatase L homeolog): enables, IEA

GO term: N-acylneuraminate-9-phosphatase activity
Catalysis of the reaction: N-acylneuraminate 9-phosphate + H2O = N-acylneuraminate + phosphate.
Identifier: GO:0050124
Parent terms: is a phosphatase activity
